Organism: Mus musculus
Source: TFLink, small-scale evidence

Targets (6):
- Dnmt1 (DNA methyltransferase 1): inferred by curator [TRRUST]; PMID 22362755, 29087512
- Ep300 (E1A binding protein p300): inferred by curator [TRRUST]; PMID 18458062, 29087512
- Mt1 (metallothionein 1): inferred by curator [ORegAnno, PAZAR, TRRUST]; PMID 11230134, 14998373, 16847313, 8824273, 12764133, 26578589 and 8 more
- Pgf (placental growth factor): inferred by curator [TRRUST]; PMID 15318808, 29087512
- Selenow (selenoprotein W): inferred by curator [TRRUST]; PMID 16221973, 29087512
- Slc39a10 (solute carrier family 39 (zinc transporter), member 10): inferred by curator [TRRUST]; PMID 16221973, 29087512, 21738690

Transcription factor: Mtf1 (metal response element binding transcription factor 1)
